Organism: Homo sapiens
Source: ChEA3 tissue library, lymphatic
Content: genes co-expressed with the factor in samples of this tissue

Co-expressed genes (300):
RTL4, MINDY4, TMPRSS6, DSCR8, KCNK1, IGHV3-41, GRAMD4P2, BMPR1AP2, GRAMD4P4, SLC6A21P, RP11-379K17.9, SAMD7, ICAM5, TLX2, PNMA6A, GPR160, BMPR1AP1, AL162151.3, GLDC, FEV, DUSP13B, RP11-578O24.2, DSCR4, CHRD, IGKV1D-12,
PITX1, RP11-356M20.1, SLC17A9, RP11-30H9.1, ABCC6P1, ABHD14B, EPS8L2, GOT2, RP11-288C17.1, RP11-810K23.7, OR10J6P, RIDA, SALL1, PRLH, GOT1, AL589743.1, SDS, ZNF444P1, CAMSAP3, RP5-966M1.6, KLHDC7A, ACY1, MMP15, NR1H4, TLE6,
CTA-714B7.4, FAM169BP, MST1, ASS1, MUC13, SLC33A2, SLC43A1, ASPG, ITIH4, NGEF, SHROOM1, GPT, GCKR, GOLT1A, ASPHD1, RPS3AP54, CLUH, PCK1, APOC2, HAL, TRMT112P4, FA2H, SDCBP2, ABCC6, TESC,
KNDC1, ABCC3, ACNATP, MT1H, KIF12, SLC16A14, SLC13A5, PLIN5, ZNF579, THPO, CTH, MCRIP2, FOXQ1, RP11-248B24.5, SLC67A1-AS, REEP6, DECR2, SLC12A7, NECTIN1, HGD, ASL, ARHGEF10L, RP11-288C17.3, GPT2, AGT,
RNF128, MPST, LDHD, GHRHR, MOGAT1, DEFB1, FBXL21P, PRDM15, RP11-400G3.5, CDA, CYP2C18, VWA1, DACT2, PRKACA, GK, TGFBR3L, PAEP, NAPSA, ONECUT1, PCBD1, RP11-341D18.5, ITIH3, TRIM31, ANXA9, SERINC2,
C4BPB, SDC1, MST1L, SLC2A10, GUCA2B, POR, HOXD12, KAAG1, GREM2, SDSL, MSRB1, ERICH5, ORM2, TTBK1, MAT1A, NIT2, NIBAN3, RP11-132J14.3, NOL3, GJB1, APCS, GRAMD4, FOXA2, ALDH18A1, DUSP23,
RNF208, RIPPLY1, MROH6, CFHR2, ORM1, MRPL42P4, PPARGC1A, HPN, FNDC4, RP11-350E12.4, LBP, ALDH8A1, LCN12, RTKN, APOC1, DUSP9, PAH, CFB, RBMY1D, AC007325.2, GRB14, C3P1, HDHD3, CRB3, RP11-379K17.2,
CTB-96E2.2, HKDC1, CPS1, CHI3L1, AP001425.14, PLPPR1, TRAP1, PRAP1, LYPD1, C8G, CPN2, TMEM198, FAM20C, ESRP2, F5, LHFPL3, NRBP2, RHOD, CREB3L3, APOB, GPX3, CYP21A2, FBP1, OGDHL, STARD10,
SLC15A5, FN3K, COX7BP1, DHODH, GLS2, A1CF, SLC13A3, HOGA1, APOC4-APOC2, UBALD1, CHCHD10, RAB17, TSKS, SACK1H, QTRT1, PGBD5, GS1-21A4.2, PPP4R4, LRG1, SLC25A15, IGFBP1, ARG1, MOCOS, MASP2, TMEM176A,
DNER, CEBPA, ECHDC2, PALM3, KRTAP5-6, PTCHD3P2, ADSS1, ARHGEF16, BAAT, MGST1, ABCC2, MRPL24, RP11-249C24.12, MTND4P19, PNKD, KRT7, ZNF511-PRAP1, SS18L1, COL27A1, MATCAP1, BCL3, HNF1A, PRODH, ENDOV, APOA2,
MTG2, ERLN, AGXT, MFSD2A, CPN1, SGK2, HPR, FXYD2, C8B, C8A, ARSL, SERPINA6, EVPL, SLC38A4, UGT2A3, MST1P2, CCDC182, C2orf72, SPIRE2, FAM167B, VTN, ANGPTL4, APOE, PXMP2, COMTD1,
AVPI1, DCDC2, NAGS, EFNA1, KIFC3, MBL2, HSF4, TRPM4, PRDX6, CFHR1, PC, PPP2R1B, SERPINA10, CYS1, SEPHS2, ALDH4A1, TAT, CYP4F3, RP11-736N17.9, GDA, SLC7A2, H2AB1, ACMSD, CYP2B6, FGB

Transcription factor: HNF1B (HNF1 homeobox B)
